Organism: Homo sapiens
Source: miEAA, miRTarBase mature

microRNAs (46):
- hsa-let-7a-3p
- hsa-let-7b-3p
- hsa-let-7f-1-3p
- hsa-let-7f-2-3p
- hsa-miR-101-3p
- hsa-miR-106b-5p
- hsa-miR-1185-1-3p
- hsa-miR-1185-2-3p
- hsa-miR-1255b-2-3p
- hsa-miR-1305
- hsa-miR-144-3p
- hsa-miR-17-5p
- hsa-miR-19a-3p
- hsa-miR-19b-3p
- hsa-miR-204-5p
- hsa-miR-20a-5p
- hsa-miR-20b-5p
- hsa-miR-211-5p
- hsa-miR-26b-5p
- hsa-miR-300
- hsa-miR-3144-3p
- hsa-miR-335-3p
- hsa-miR-338-5p
- hsa-miR-3682-5p
- hsa-miR-381-3p
- hsa-miR-4446-5p
- hsa-miR-4666a-3p
- hsa-miR-4699-3p
- hsa-miR-4703-5p
- hsa-miR-4755-5p
- hsa-miR-4789-5p
- hsa-miR-5006-3p
- hsa-miR-5186
- hsa-miR-519d-3p
- hsa-miR-544a
- hsa-miR-582-5p
- hsa-miR-6071
- hsa-miR-623
- hsa-miR-627-3p
- hsa-miR-6738-3p
- hsa-miR-6828-3p
- hsa-miR-6847-3p
- hsa-miR-6883-3p
- hsa-miR-767-3p
- hsa-miR-93-5p
- hsa-miR-98-3p

microRNA set: ARAP2
